Organism: Mus musculus
Source: Mouse Genome Informatics, Mammalian Phenotype annotations of single-gene genotypes

Genes whose perturbation gives this phenotype (4):
- Ltbp3 (latent transforming growth factor beta binding protein 3): Ltbp3<tm1Bdvc>/Ltbp3<tm1Bdvc> PMID:11790802
- Anxa1 (annexin A1): Anxa1<tm1Rjf>/Anxa1<tm1Rjf> PMID:17405164
- Pdgfra (platelet derived growth factor receptor, alpha polypeptide): Pdgfra<tm9(Pdgfra/Fgfr1)Sor>/Pdgfra<+> PMID:12748302
- Dlx5 (distal-less homeobox 5): Dlx5<tm1Jlr>/Dlx5<tm1Jlr> PMID:10433912; Dlx5<tm1Levi>/Dlx5<tm1Levi> PMID:10433909

Phenotype: ectopic cranial bone
the appearance of an extra bone structure at an atypical location in or near the cranium
Identifier: MP:0014166
Parent terms: is a abnormal cranium morphology; is a ectopic bone
